Organism: Caenorhabditis elegans
Source: Alliance of Genome Resources disease annotations
Evidence codes: IEA electronic annotation

Associated genes (5):
- grh-1 (GRHL1/CP2 C-terminal domain-containing protein;Grainyhead-like protein 1 homolog;Grh/CP2 DB domain-containing protein): implicated via orthology, IEA based on GRHL2 (Hsa)
- rho-1 (Ras-like GTP-binding protein rhoA): implicated via orthology, IEA based on RHOA (Hsa)
- jac-1 (Fibronectin type-III domain-containing protein;Juxtamembrane domain-associated catenin): implicated via orthology, IEA based on PKP1 (Hsa)
- cgp-1 (GTP-binding protein cgp-1;GTP_EFTU_D3 domain-containing protein): implicated via orthology, IEA based on GTPBP1 (Hsa)
- uba-2 (SUMO-activating enzyme subunit uba-2): implicated via orthology, IEA based on UBA2 (Hsa)

Further genes annotated to more specific terms (57):
pcn-1 dpy-22 nfm-1 hif-1 pigl-1 egl-30 K08B4.7 Y56A3A.22 ifta-1 xpd-1 dyf-5 ifc-1 cat-1 K03B8.6 gap-1 atm-1 atl-1 zmp-5 coq-6 let-363 che-11 daf-10 let-60 lin-45 pop-1
mek-2 sec-12 ndk-1 H12D21.10 zmp-6 ina-1 mom-1 F21D5.5 Y61A9LA.10 snap-29 cpi-2 dbl-1 mrpr-1 rheb-1 figo-1 spv-1 hda-4 ubr-1 lag-1 let-805 snfc-5 hsp-1 F46H5.4 fln-1 vhl-1
smrd-1 glp-1 cyd-1 ifc-2 mre-11 lin-12 dyf-2

Disease: ectodermal dysplasia
A syndrome characterized by abnormal development in 2 or more ectodermal structures (hair, nails, teeth, and sweat glands) without other systemic findings.
Identifier: DOID:2121
Synonyms: ACC; anhidrotic ectodermal dysplasia; anhidrotic ectodermal dysplasias; anhydrotic ectodermal dysplasia; anhydrotic ectodermal dysplasias; aplasia cutis congenita
Parent terms: is a syndrome; is a Skin Abnormalities; is a Genetic Skin Diseases; is a Multiple Abnormalities
Child terms with annotated genes: pachyonychia congenita (2); cranioectodermal dysplasia (6); Adams-Oliver syndrome (5); cardiofaciocutaneous syndrome (3); Ohdo syndrome (1); Yunis-Varon syndrome (1); junctional epidermolysis bullosa with pyloric atresia (1); EEC syndrome (1); spondyloepimetaphyseal dysplasia with tracheal stenosis and ectodermal dysplasia (1); nonsyndromic aplasia cutis congenita (1); BASAN syndrome (1); oculoectodermal syndrome (1); photosensitive trichothiodystrophy 1 (1); Ellis-Van Creveld syndrome (2); Johanson-Blizzard syndrome (1); cartilage-hair hypoplasia (1); hypohidrotic ectodermal dysplasia (3); focal dermal hypoplasia (1); Neurocutaneous Syndromes (28)
